Organism: Rattus norvegicus
Source: Alliance of Genome Resources disease annotations
Evidence codes: IEA electronic annotation

Associated genes (1):
- Slc19a1 (solute carrier family 19 member 1): implicated via orthology, IEA based on SLC19A1 (Hsa)

Disease: immunodeficiency 114
A primary immunodeficiency disease that is characterized by the onset of oral ulcers and recurrent skin and respiratory infections in early infancy and that has material basis in homozygous mutation in the SLC19A1 gene on chromosome 21q22.
Identifier: DOID:0061080
Synonyms: folate-responsive immunodeficiency 114; IMD114
Parent terms: is a autosomal recessive disease; is a primary immunodeficiency disease
